Organism: Homo sapiens
Source: Enrichr library GTEx Tissues V8 2023
Set type: genes expressed above or below average in a tissue or tissue sample
Resource: https://gtexportal.org/home/

Up-regulated or higher (100):
- ACTR3B (actin related protein 3B)
- ADORA2A (adenosine A2a receptor)
- AKAP5 (A-kinase anchoring protein 5)
- ANKRD63 (ankyrin repeat domain 63)
- ANKRD66 (ankyrin repeat domain 66)
- ANO3 (anoctamin 3)
- ARPP19 (cAMP regulated phosphoprotein 19)
- ARPP21 (cAMP regulated phosphoprotein 21)
- BCR (BCR activator of RhoGEF and GTPase)
- CACNA1E (calcium voltage-gated channel subunit alpha1 E)
- CACNG4 (calcium voltage-gated channel auxiliary subunit gamma 4)
- CACNG5 (calcium voltage-gated channel auxiliary subunit gamma 5)
- CALB1 (calbindin 1)
- CAMKV (CaM kinase like vesicle associated)
- CHRM4 (cholinergic receptor muscarinic 4)
- COCH (cochlin)
- CRYM (crystallin mu)
- CYP46A1 (cytochrome P450 family 46 subfamily A member 1)
- DDN (dendrin)
- DGKB (diacylglycerol kinase beta)
- DLGAP3 (DLG associated protein 3)
- DLX6 (distal-less homeobox 6)
- DNAH9 (dynein axonemal heavy chain 9)
- DRD1 (dopamine receptor D1)
- DRD3 (dopamine receptor D3)
- DYDC2 (DPY30 domain containing 2)
- EFNB3 (ephrin B3)
- FBXL16 (F-box and leucine rich repeat protein 16)
- FRMPD2 (FERM and PDZ domain containing 2)
- GABRA5 (gamma-aminobutyric acid type A receptor subunit alpha5)
- GALNTL6 (polypeptide N-acetylgalactosaminyltransferase like 6)
- GNAL (G protein subunit alpha L)
- GNG7 (G protein subunit gamma 7)
- GPC5 (glypican 5)
- GPR101 (G protein-coupled receptor 101)
- GPR139 (G protein-coupled receptor 139)
- GPR149 (G protein-coupled receptor 149)
- GPR27 (G protein-coupled receptor 27)
- GPR52 (G protein-coupled receptor 52)
- GRM3 (glutamate metabotropic receptor 3)
- GRM5 (glutamate metabotropic receptor 5)
- GSG1L (GSG1 like)
- HPCA (hippocalcin)
- HTR1D (5-hydroxytryptamine receptor 1D)
- HTR2C (5-hydroxytryptamine receptor 2C)
- HTR6 (5-hydroxytryptamine receptor 6)
- IL5RA (interleukin 5 receptor subunit alpha)
- IMPG1 (interphotoreceptor matrix proteoglycan 1)
- JAKMIP1 (janus kinase and microtubule interacting protein 1)
- KCNH4 (potassium voltage-gated channel subfamily H member 4)
- KCNIP1 (potassium voltage-gated channel interacting protein 1)
- KCNQ3 (potassium voltage-gated channel subfamily Q member 3)
- KHDRBS2 (KH RNA binding domain containing, signal transduction associated 2)
- KIAA2012 (KIAA2012)
- KLF16 (KLF transcription factor 16)
- LAMP5 (lysosome associated membrane protein 5)
- LHFPL3 (LHFPL tetraspan subfamily member 3)
- LINGO3 (leucine rich repeat and Ig domain containing 3)
- LRRC10B (leucine rich repeat containing 10B)
- LZTS1 (leucine zipper tumor suppressor 1)
- MC4R (melanocortin 4 receptor)
- MINDY4B (MINDY family member 4B)
- NCDN (neurochondrin)
- NECAB2 (N-terminal EF-hand calcium binding protein 2)
- NNAT (neuronatin)
- OTOF (otoferlin)
- PCDHGC5 (protocadherin gamma subfamily C, 5)
- PCP4 (Purkinje cell protein 4)
- PCP4L1 (Purkinje cell protein 4 like 1)
- PDE10A (phosphodiesterase 10A)
- PDE1B (phosphodiesterase 1B)
- PDYN (prodynorphin)
- PENK (proenkephalin)
- PHACTR1 (phosphatase and actin regulator 1)
- PLPPR3 (phospholipid phosphatase related 3)
- POU3F4 (POU class 3 homeobox 4)
- PPP1R16B (protein phosphatase 1 regulatory subunit 16B)
- PPP1R1B (protein phosphatase 1 regulatory inhibitor subunit 1B)
- PRKCB (protein kinase C beta)
- PRR7 (proline rich 7, synaptic)
- PTPN5 (protein tyrosine phosphatase non-receptor type 5)
- RAB40B (RAB40B, member RAS oncogene family)
- RESP18 (regulated endocrine specific protein 18)
- RGS14 (regulator of G protein signaling 14)
- RGS8 (regulator of G protein signaling 8)
- RIMS4 (regulating synaptic membrane exocytosis 4)
- RPRML (reprimo like)
- SCN4B (sodium voltage-gated channel beta subunit 4)
- SH2D5 (SH2 domain containing 5)
- SLC25A23 (solute carrier family 25 member 23)
- SLC32A1 (solute carrier family 32 member 1)
- SLC35D3 (solute carrier family 35 member D3)
- SOWAHA (sosondowah ankyrin repeat domain family member A)
- SOX1 (SRY-box transcription factor 1)
- SPEF1 (sperm flagellar and cilia associated 1)
- STOML3 (stomatin like 3)
- SYNDIG1L (synapse differentiation inducing 1 like)
- SYNPR (synaptoporin)
- TMEM158 (transmembrane protein 158)
- VAX1 (ventral anterior homeobox 1)

Set: Brain - Nucleus Accumbens (Basal Ganglia) Male 20-29
